# CLN11 disease ORPHA:314629

Organism: Homo sapiens
Source: Enrichr library Orphanet Augmented 2021
Set type: genes associated with a disease
Resource: http://www.orphadata.org/

Genes (101):
ABCD1, OS9, GLB1, ZDHHC12, CD68, LMAN2, GPR108, ZYX, NUCB1, NAGA, SLC75A1, SLC38A10, ARSA, FLII, PGLS, MGAT1, SBNO2, ARAF, PSAP, PGAP6, YIPF3, GAA, GRINA, SLC10A3, CAPN1,
NPC2, GPAA1, TAX1BP3, IKBKG, TPRA1, SLC67A1, MYDGF, IFI30, AGPAT2, MAN2B1, TMEM115, RNASEK, STX10, RNPEPL1, CORO1B, NAGLU, ATP6AP1, ETHE1, NCSTN, ORAI3, PNPLA2, TCIRG1, CTDSP1, SCO2, BCL3,
SCPEP1, PDLIM7, EDEM2, CD63, RABGGTA, P4HB, CTSD, CTSB, PLIN3, RRAS, TNFRSF1A, AGTRAP, CTSA, TBC1D2, BCKDK, NADK, REEP4, LMF2, SHARPIN, CLCN7, STX4, S100A11, LRP10, ARPC1B, VASP,
SCAMP2, CLIC1, HMOX1, TSPO, MPG, GBA1, HS1BP3, GLMP, FTL, TWF2, RNPEP, ARAP1, ATP6V0D1, CAPG, GRN, TICAM1, COPE, RNH1, DNASE1L1, GNB2, UBTD1, UNC93B1, MSRB1, SHKBP1, TOR4A,
ELOVL1
